Organism: Homo sapiens
Source: Harmonizome dataset Sanger Dependency Map Cancer Cell Line Proteomics
Set type: cell line
Association: gene-cell line associations by differential expression of genes across cell lines
Measurement: protein expression by mass spectrometry

Higher abundance (100):
ACSM4, AMFR, ANK2, ARF5, ARMC1, ASCC1, ATP1A1, ATP1A3, BOLA3, C2CD2, CAPN1, CCDC170, CDC16, CDK5RAP1, CEP295NL, COASY, COL1A2, CRYM, CSNK1A1, DDX6, DDX60, DNAAF5, EIF1AX, EPB41L1, ERN2,
FASTKD4, GADD45GIP1, GAL, GJA1, GSE1, GTF2F2, HPS6, IDH3B, IFIT3, ISG15, KRT13, KRT15, KRT5, LYN, LYRM4, MED19, METAP1, MIPEP, MPPE1, MPZL2, MRPL15, MRPL16, MRPL22, MRPS31, MRRF,
MTND2P3, MYO15A, MYO1B, MYO7A, NACC1, NDUFC2, NUDT3, OPLAH, PDCL, PDE3A, PET100, PKP3, PLA2G4A, PLCB3, POLR2K, PPP3CC, PREP, PTK2, RAB33B, RGS19, RHOT2, RIPK1, RPL18A, RPL35A, RPL7,
RPS27, S100A2, SDC4, SET, SIDT1, SLC3A2, SLC7A5, SPATS2L, STAM, STK24, STK3, TBC1D4, TIMMDC1, TMEM165, TMEM87A, TRAFD1, TRAP1, TRIQK, TRMT2B, UBE4B, UBP1, USP13, ZC3HAV1, ZFAND5, ZNRF2

Lower abundance (99):
- ABTB3 (ankyrin repeat and BTB domain containing 3)
- ACTR8 (actin related protein 8)
- AKAP10 (A-kinase anchoring protein 10)
- ARHGEF11 (Rho guanine nucleotide exchange factor 11)
- ARHGEF12 (Rho guanine nucleotide exchange factor 12)
- ARMCX4 (armadillo repeat containing X-linked 4)
- ARRB2 (arrestin beta 2)
- ATF2 (activating transcription factor 2)
- ATP9A (ATPase phospholipid transporting 9A)
- BAG2 (BAG cochaperone 2)
- BRCC3 (BRCA1/BRCA2-containing complex subunit 3)
- BTN3A3 (butyrophilin subfamily 3 member A3)
- C1orf52 (chromosome 1 open reading frame 52)
- CD320 (CD320 molecule)
- CDCA5 (cell division cycle associated 5)
- CDKN2AIP (CDKN2A interacting protein)
- CEP104 (centrosomal protein 104)
- CEP131 (centrosomal protein 131)
- CEP57 (centrosomal protein 57)
- CNNM3 (cyclin and CBS domain divalent metal cation transport mediator 3)
- COMMD4 (COMM domain containing 4)
- CSN3 (casein kappa)
- CTH (cystathionine gamma-lyase)
- CYP51A1 (cytochrome P450 family 51 subfamily A member 1)
- DDC (dopa decarboxylase)
- DDX31 (DEAD-box helicase 31)
- DIABLO (diablo IAP-binding mitochondrial protein)
- DLGAP5 (DLG associated protein 5)
- EPN1 (epsin 1)
- ERO1B (endoplasmic reticulum oxidoreductase 1 beta)
- FAM177A1 (family with sequence similarity 177 member A1)
- FER1L4 (fer-1 like family member 4 (pseudogene))
- FGD4 (FYVE, RhoGEF and PH domain containing 4)
- FYCO1 (FYVE and coiled-coil domain autophagy adaptor 1)
- GLRX (glutaredoxin)
- GNB1L (G protein subunit beta 1 like)
- GTF3C5 (general transcription factor IIIC subunit 5)
- H2AC3P (H2A clustered histone 3, pseudogene)
- HAX1 (HCLS1 associated protein X-1)
- HEATR3 (HEAT repeat containing 3)
- HEMK2 (HemK methyltransferase 2, ETF1 glutamine and histone H4 lysine)
- HS2ST1 (heparan sulfate 2-O-sulfotransferase 1)
- HSD17B7 (hydroxysteroid 17-beta dehydrogenase 7)
- IFT25 (intraflagellar transport 25)
- IGF2R (insulin like growth factor 2 receptor)
- INCENP (inner centromere protein)
- INTS7 (integrator complex subunit 7)
- ISOC1 (isochorismatase domain containing 1)
- KIFC1 (kinesin family member C1)
- KNSTRN (kinetochore localized astrin (SPAG5) binding protein)
- KRT20 (keratin 20)
- LOC101928860
- LRCH3 (leucine rich repeats and calponin homology domain containing 3)
- LSM5 (LSM5 homolog, U6 small nuclear RNA and mRNA degradation associated)
- MANSC1 (MANSC domain containing 1)
- MED13 (mediator complex subunit 13)
- MIR3910-2 (microRNA 3910-2)
- MKRN2 (makorin ring finger protein 2)
- MYO9B (myosin IXB)
- MZT2A (mitotic spindle organizing protein 2A)
- NFAT5 (nuclear factor of activated T cells 5)
- NKIRAS2 (NFKB inhibitor interacting Ras like 2)
- NOL12 (nucleolar protein 12)
- NPAT (nuclear protein, coactivator of histone transcription)
- NQO2 (N-ribosyldihydronicotinamide:quinone dehydrogenase 2)
- NUDT4 (nudix hydrolase 4)
- OXLD1 (oxidoreductase like domain containing 1)
- PDK1 (pyruvate dehydrogenase kinase 1)
- PHLDA3 (pleckstrin homology like domain family A member 3)
- PIK3R1 (phosphoinositide-3-kinase regulatory subunit 1)
- PLXNA2 (plexin A2)
- PM20D2 (peptidase M20 domain containing 2)
- POLB (DNA polymerase beta)
- POMP (proteasome maturation protein)
- PPOX (protoporphyrinogen oxidase)
- PTPRE (protein tyrosine phosphatase receptor type E)
- PTRH2 (peptidyl-tRNA hydrolase 2)
- RBM15B (RNA binding motif protein 15B)
- RFTN1 (raftlin, lipid raft linker 1)
- RPP25 (ribonuclease P/MRP subunit p25)
- SASS6 (SAS-6 centriolar assembly protein)
- SCAMP4 (secretory carrier membrane protein 4)
- SFXN4 (sideroflexin 4)
- SHKBP1 (SH3KBP1 binding protein 1)
- SLC52A2 (solute carrier family 52 member 2)
- SURF2 (surfeit 2)
- TINAGL1 (tubulointerstitial nephritis antigen like 1)
- TMEM70 (transmembrane protein 70)
- TNRC6B (trinucleotide repeat containing adaptor 6B)
- TRIM27 (tripartite motif containing 27)
- TRIP13 (thyroid hormone receptor interactor 13)
- TRPC3 (transient receptor potential cation channel subfamily C member 3)
- TRPT1 (tRNA phosphotransferase 1)
- UBL7 (ubiquitin like 7)
- USP29 (ubiquitin specific peptidase 29)
- VAMP2 (vesicle associated membrane protein 2)
- XPC (XPC complex subunit, DNA damage recognition and repair factor)
- ZNF219 (zinc finger protein 219)
- ZNF280C (zinc finger protein 280C)

Gene set: CAL-33
cell line derived from Oral Cavity Carcinoma Tumour (Cell Model Passports, SIDM00942)
Link: https://cellmodelpassports.sanger.ac.uk/passports/SIDM00942
